Gene list: ADL(WBbt:0005661)
Species: Caenorhabditis elegans
Database: WormEnrichr library Anatomic Associations WormBase 2018
Set type: genes associated with an anatomical structure

Genes (104):
lin-4, gpa-1, dyf-2, srh-139, cnx-1, srb-6, egl-43, srh-281, ncx-7, selt-1.1, peli-1, hlh-2, tbb-4, dkf-1, osm-3, arrd-4, daf-8, ser-6, srh-132, gpa-11, srsx-37, flp-4, pkc-2, gpa-6, lite-1,
flp-21, tub-1, srx-44, tmc-1, odr-4, pnc-1, srh-68, ocr-1, clc-6, sru-4, myrf-1, rgs-3, kqt-3, ttx-7, srz-1, ops-1, nphp-4, tax-6, osm-9, unc-103, cog-1, K07C11.10, nlp-7, ceh-32, cam-1,
mks-5, gpc-1, nhr-79, ncx-6, svh-1, sgk-1, inx-19, nlp-10, ttx-3, arrd-17, sre-1, nssp-62, ocr-2, mapk-15, msi-1, ntr-1, unc-9, EGAP5.1, R102.2, arr-1, gcy-21, sra-39, asna-1, syg-1, sri-51,
qui-1, daf-41, ift-81, nphp-1, jbts-14, nlp-8, ntr-2, dyf-11, inx-18, Y55D5A.1, lin-11, maph-9, dyf-3, glp-1, ncs-1, kvs-1, gpa-5, tyra-3, eat-4, srh-234, C33A12.4, gtr-1, cank-26, ver-2, srz-6,
gpa-15, odr-8, srh-25, srh-220
